GO term: supraspliceosomal complex
Species: Homo sapiens
Database: Gene Ontology annotations
Description: Multicomponent complex of RNA and proteins that is composed of four active spliceosomes, termed native spliceosomes, connected to each other by the pre-mRNA. The supraspliceosome is the nuclear machine where the pre-mRNA processing takes place, like the 5'-end capping, 3'-end cleavage, splicing and editing.
Identifier: GO:0044530
Synonyms: supraspliceosome complex
Parent terms: is a spliceosomal complex
Aspect: cellular component
Evidence codes: IDA direct assay

Genes annotated directly (3):
- ADAR (adenosine deaminase RNA specific): part of, IDA PMID:18362360
- RBMX (RNA binding motif protein X-linked): part of, IDA PMID:19282290
- UPF1 (UPF1 RNA helicase and ATPase): part of, IDA PMID:18362360
